microRNA set: 2022-03-04 00:00:00
Species: Homo sapiens
Database: miEAA, miRTarBase mature

microRNAs (47):
- hsa-miR-373-3p
- hsa-miR-1251-5p
- hsa-miR-548av-5p
- hsa-miR-6867-5p
- hsa-miR-30d-5p
- hsa-miR-6764-5p
- hsa-miR-4684-5p
- hsa-miR-4999-3p
- hsa-miR-3657
- hsa-miR-6782-5p
- hsa-miR-5088-5p
- hsa-miR-4645-3p
- hsa-miR-548k
- hsa-miR-30c-5p
- hsa-miR-106a-5p
- hsa-miR-335-3p
- hsa-miR-571
- hsa-miR-6809-3p
- hsa-miR-181d-5p
- hsa-miR-1915-3p
- hsa-miR-8054
- hsa-miR-361-3p
- hsa-miR-29b-2-5p
- hsa-miR-6747-5p
- hsa-miR-4694-5p
- hsa-miR-106b-5p
- hsa-miR-3650
- hsa-miR-2276-5p
- hsa-miR-7108-3p
- hsa-miR-548n
- hsa-miR-4289
- hsa-miR-6865-3p
- hsa-miR-17-5p
- hsa-miR-320a-3p
- hsa-miR-574-5p
- hsa-miR-6833-3p
- hsa-miR-4455
- hsa-miR-4669
- hsa-miR-486-5p
- hsa-miR-517-5p
- hsa-miR-4258
- hsa-miR-30a-5p
- hsa-miR-4685-5p
- hsa-miR-30b-5p
- hsa-miR-6837-5p
- hsa-miR-4768-5p
- hsa-miR-30e-5p
